microRNA set: nodal signaling pathway involved in determination of lateral mesoderm left/right asymmetry (GO:1900164)
Species: Mus musculus
Database: miEAA, GO Annotations indirect mature

microRNAs (6):
mmu-miR-145b, mmu-miR-200b-3p, mmu-miR-466f-3p, mmu-miR-466n-3p, mmu-miR-467f, mmu-miR-669m-3p
